Splat_334, allen brain
Homo sapiens, Human Reference Atlas ASCT+B tables

Located in: thalamus
Organ: allen brain
References: Siletti, Kimberly et al. 2022. "Transcriptomic diversity of cell types across the adult human brain." bioRxiv. https://doi.org/10.1101/2022.10.12.511898; https://doi.org/10.1101/2022.10.12.511898

Gene markers (2):
GNG8, POU4F1
